Organism: Danio rerio
Source: FishEnrichr library GO Biological Process 2018
Set type: genes annotated to a Gene Ontology biological process

Genes (9):
tekt4, tekt2, lrrc61, LOC101885127, tekt3, dnaaf11, tekt1, si:cabz01080295, rsph9

Gene list: cilium movement involved in cell motility (GO:0060294)
